GO term: myosin I binding
Species: Homo sapiens
Database: Gene Ontology annotations
Description: Binding to a class I myosin; myosin I heavy chains are single-headed, possess tails of various lengths, and do not self-associate into bipolar filaments.
Identifier: GO:0017024
Parent terms: is a myosin binding
Aspect: molecular function
Evidence codes: IPI physical interaction

Genes annotated directly (1):
- PYCARD (PYD and CARD domain containing): enables, IPI with MYO1C PMID:24407287
